Organism: Mus musculus
Source: singleCellBase
Tissue: Testicle

Markers, PMID 29695820 (1):
- Dyrk4 (dual-specificity tyrosine phosphorylation regulated kinase 4)

Markers, PMID 30890697 (1):
Tnp1

Markers, PMID 30893341 (3):
Izumo3 Prm3 Tssk6

Cell type: Elongating spermatids, Testicle
Papers: Characterization of germ cell differentiation in the male Mouse through single-cell RNA sequencing | Staged developmental mapping and X chromosome transcriptional dynamics during Mouse spermatogenesis | Dynamic transcriptome profiles within spermatogonial and spermatocyte populations during postnatal testis maturation revealed by single-cell sequencing
